# Impaired Fertilization MP:0000242

Organism: Mus musculus
Source: Enrichr library MGI Mammalian Phenotype Level 4 2024
Set type: genes associated with a phenotype
Resource: http://www.informatics.jax.org/

Genes (81):
Mtmr14, Kmt2e, Pip5k1a, Adam2, Ptger2, Atp1a4, Adad1, Gpx4, Adcy3, Ndc1, Scarb1, Gk2, Brwd1, Usp2, Cd9, Pcsk4, Ros1, Nectin2, Cftr, Tgm4, Pgap1, Cplx1, Gopc, Pabpc1l, Rimklb,
Ambp, Izumo1r, Nos3, Esr1, Pithd1, Arsa, H1f7, Ace, Hexb, Fkbp4, Emc10, Prnd, Dnhd1, Taldo1, Prnp, Best1, Hipk4, Plcz1, Agpat3, Fetub, Cox7b2, Kpna4, Inpp5b, Ldhc, Glrb,
Tpte, Kcnu1, Acrbp, Arhgdia, Prkaca, Osbp2, Glra1, Ptgs2, Vrk1, Iftap, Smcp, CYCTP, Pip5k1b, Grid2, Catsper1, Ccnyl1, Trpv6, Prss21, Cstf2t, Ppp3cc, Clgn, Spam1, Golga3, Dnah1, Pfn4,
Ephb6, Calr3, Ptx3, Lrrc23, Pltp, Npc1
